# chr1 105832017 105832116

Organism: Gallus gallus
Source: miEAA, miRBase Cluster precursor

microRNAs (2):
gga-mir-3524a, gga-mir-3525
